Organism: Mus musculus
Source: miEAA, GO Annotations indirect mature

microRNAs (43):
mmu-miR-497b, mmu-miR-466c-3p, mmu-miR-466m-3p, mmu-miR-669m-3p, mmu-miR-425-5p, mmu-miR-466d-5p, mmu-miR-150-5p, mmu-miR-466f, mmu-miR-340-5p, mmu-miR-758-3p, mmu-miR-466l-3p, mmu-miR-5127, mmu-miR-329-3p, mmu-miR-3472, mmu-miR-466e-3p, mmu-miR-26a-5p, mmu-miR-297b-3p, mmu-miR-409-3p, mmu-miR-34b-3p, mmu-miR-466p-3p, mmu-miR-466d-3p, mmu-miR-1b-5p, mmu-miR-362-3p, mmu-miR-466o-3p, mmu-miR-8114,
mmu-miR-466i-3p, mmu-miR-669c-3p, mmu-miR-467f, mmu-miR-495-3p, mmu-miR-140-3p, mmu-miR-466i-5p, mmu-miR-345-3p, mmu-miR-681, mmu-miR-466l-5p, mmu-miR-467g, mmu-miR-1192, mmu-miR-1199-5p, mmu-miR-466k, mmu-miR-466f-3p, mmu-miR-466a-3p, mmu-miR-124-3p, mmu-miR-466b-3p, mmu-miR-466q

microRNA set: cerebral cortex radially oriented cell migration (GO:0021799)
